Organism: Rattus norvegicus
Source: Rat Genome Database disease ontology annotations
Evidence codes: ISO sequence orthology; ISS sequence or structural similarity

Genes annotated directly (1):
- Slc7a7 (solute carrier family 7 member 7): ISO from CTD; ISO from OMIM; ISO from ClinVar PMID:10080182; 2 more

Disease: lysinuric protein intolerance
An amino acid metabolic disorder characterized by the body's inability to effectively break down lysine, arginine and ornithine and by renal hyperdiaminoaciduria, especially lysinuria, and by impaired formation of urea with hyperammonemia after protein ingestion. It has material basis in homozygous or compound heterozygous mutation in the amino acid transporter gene SLC7A7 on chromosome 14q11.
Identifier: DOID:0060439
Synonyms: dibasic amino aciduria II; Hyperdibasic Aminoaciduria; LPI; LPI - Lysinuric Protein Intolerance; SLC7A7-related condition
Parent terms: is a amino acid metabolic disorder
